# calcium-mediated signaling

Organism: Dictyostelium discoideum
Source: Gene Ontology annotations
Aspect: biological process
Evidence codes: IBA biological aspect of ancestor; IEA electronic annotation; IGI genetic interaction; IMP mutant phenotype

Any intracellular signal transduction in which the signal is passed on within the cell via calcium ions.

Genes annotated directly (10):
- alxA (ALG-2 interacting protein X): acts upstream of or within, IMP (part of sorocarp development) PMID:15276209
- DDB_G0272999 (polycystin-2-like protein): involved in, IMP PMID:38607049
- DDB_G0289105 (two-pore calcium channel protein 2): involved in, IMP PMID:31969153
- DDB_G0291275 (hypothetical protein): acts upstream of or within, IMP PMID:35493081
- gpbA (G protein b): acts upstream of or within, IMP PMID:40295210
- iplA (Ca2+ channel): acts upstream of or within, IMP PMID:40295210
- nhe1 (Na-H exchanger): acts upstream of or within, IMP (part of chemotaxis to folate) PMID:40462516
- ptpC (phosphotyrosine phosphatase ptp3): acts upstream of or within, IMP PMID:20159963
- rcnA (modulatory calcineurin-interacting protein): involved in, IEA; IBA
- sgcA (guanylyl cyclase): acts upstream of or within, IGI with gcA PMID:40295210

Genes annotated directly: involved in, IEA (7):
- p2xA (P2X receptor)
- DDB_G0289571 (hypothetical protein)
- p2xC (hypothetical protein)
- p2xB (hypothetical protein)
- cbpJ (NCS-1/frequenin-related protein)
- p2xE (hypothetical protein)
- p2xD (hypothetical protein)

Shown not to apply (1):
- gcA (guanylyl cyclase): acts upstream of or within, IGI with sgcA PMID:40295210

Further genes annotated to more specific terms (4):
- canA (CaM-dependent protein phosphatase, catalytic subunit)
- cnbA (CaM-dependent protein phosphatase, regulatory subunit)
- cnbB (calcium-binding EF-hand domain-containing protein)
- DDB_G0281975 (hypothetical protein)

Identifier: GO:0019722
Synonyms: calcium ion signaling; calcium signaling; calcium signalling; calcium-mediated signalling
Parent terms: is a intracellular signaling cassette
Child terms with annotated genes: calcineurin-mediated signaling (4)
